Organism: Homo sapiens
Source: Alliance of Genome Resources disease annotations
Evidence codes: IAGP association of genotype and phenotype; IDA direct assay; IEP expression pattern; IMP mutant phenotype

Associated genes (24):
- ALB (albumin): marker, IEP PMID:6683982
- IL1RN (interleukin 1 receptor antagonist): implicated, IAGP PMID:20626741
- DNMT3A (DNA methyltransferase 3 alpha): marker, IEP PMID:18683034
- FCGR3A (Fc gamma receptor IIIa): implicated, IAGP PMID:22123287; IAGP PMID:11380443; IAGP PMID:23484707
- IL10 (interleukin 10): implicated, IAGP PMID:25051072; IAGP PMID:22677268
- CD40 (CD40 molecule): marker, IEP PMID:17654056
- FCGR2B (Fc gamma receptor IIb): implicated, IAGP PMID:19549396; IDA PMID:21131591; IAGP PMID:15566359
- MIR409 (microRNA 409): marker, IEP PMID:23360331
- MIR130A (microRNA 130a): marker, IEP PMID:24801815
- IL2 (interleukin 2): implicated, IAGP PMID:20626741
- PTPN22 (protein tyrosine phosphatase non-receptor type 22): implicated, IAGP PMID:21597364
- PLAT (plasminogen activator, tissue type): marker, IEP PMID:2129164
- ITGB3 (integrin subunit beta 3): implicated, IDA PMID:10936026
- IL4 (interleukin 4): implicated, IAGP PMID:25051072
- DNMT3B (DNA methyltransferase 3 beta): implicated, IAGP PMID:23000068 | marker, IEP PMID:18683034
- FCGR2A (Fc gamma receptor IIa): marker, IEP PMID:21131591 | implicated, IAGP PMID:22123287
- IL1A (interleukin 1 alpha): implicated, IAGP PMID:21591983
- IL18 (interleukin 18): marker, IEP PMID:24801815
- CD86 (CD86 molecule): implicated, IDA PMID:20581660 | marker, IEP PMID:19379594
- HLA-DRB1 (major histocompatibility complex, class II, DR beta 1): implicated, IAGP PMID:10435723
- TGFB1 (transforming growth factor beta 1): marker, IEP PMID:11886393; IEP PMID:24801815; IEP PMID:24763013
- CD40LG (CD40 ligand): implicated, IMP PMID:18341638; IDA PMID:16188945 | marker, IEP PMID:17654056
- FAS (Fas cell surface death receptor): marker, IEP PMID:10776692
- HLA-DQB1 (major histocompatibility complex, class II, DQ beta 1): implicated, IAGP PMID:10435723

Shown not to apply (2):
- FCGR2A : not implicated, IAGP PMID:23249566
- PTPN22 : not implicated, IAGP PMID:27309885

Disease: autoimmune thrombocytopenic purpura
A primary thrombocytopenia that involves relatively few platelets in blood as a result of autoantibodies.
Identifier: DOID:8924
Synonyms: AITP; Autoimmune Thrombocytopenia; autoimmune thrombocytopenias; autoimmune thrombocytopenic purpuras; idiopathic thrombocytopenic purpura; Idiopathic Thrombocytopenic Purpuras
Parent terms: is a primary thrombocytopenia; is a Thrombocytopenic Purpura
